Organism: Homo sapiens
Source: miEAA, NPInter mature

microRNAs (13):
- hsa-miR-202-3p
- hsa-miR-218-1-3p
- hsa-miR-223-3p
- hsa-miR-302a-3p
- hsa-miR-3144-3p
- hsa-miR-34b-3p
- hsa-miR-376a-3p
- hsa-miR-376b-3p
- hsa-miR-425-3p
- hsa-miR-489-3p
- hsa-miR-532-3p
- hsa-miR-624-3p
- hsa-miR-875-3p

microRNA set: KLHL31
